Organism: Homo sapiens
Source: DGIdb

Targets (12):
- ANXA1 (annexin A1): TEND
- AR (androgen receptor): DTC
- CYP1A2 (cytochrome P450 family 1 subfamily A member 2): DTC
- CYP2C19 (cytochrome P450 family 2 subfamily C member 19): DTC
- CYP2C9 (cytochrome P450 family 2 subfamily C member 9): DTC
- CYP2D6 (cytochrome P450 family 2 subfamily D member 6 (gene/pseudogene)): DTC
- CYP3A4 (cytochrome P450 family 3 subfamily A member 4): DTC
- HIF1A (hypoxia inducible factor 1 subunit alpha): DTC
- IL2 (interleukin 2): NCI
- NFE2L2 (NFE2 like bZIP transcription factor 2): DTC
- NR3C1 (nuclear receptor subfamily 3 group C member 1): DTC, TdgClinicalTrial
- SERPINA6 (serpin family A member 6): TEND

Compound: BECLOMETHASONE
